Organism: Homo sapiens
Source: Enrichr library Virus-Host PPI P-HIPSTer 2020
Set type: human proteins that interact, or are predicted to interact, with a virus or viral protein
Resource: http://phipster.org/

Genes (40):
APP, ARRB2, ATM, ATP5F1A, BAG3, BRCA1, CD8A, CTNNB1, EP300, ESR1, FN1, GRB2, HSP90AA1, ITGA4, MDM2, NDUFA9, NPM1, PAICS, PSMC4, RAD23B, RB1, RBL1, RBL2, SFN, SMAD3,
SRC, STAT1, STAT3, TERF1, TERF2, TK1, UBC, VCAM1, VCP, YWHAB, YWHAE, YWHAG, YWHAH, YWHAQ, YWHAZ

Set: Sapovirus C12 ORF1 protein
